Organism: Homo sapiens
Source: Human Phenotype Ontology gene annotations

Genes with this phenotype in their diseases (3):
- POLG2 (DNA polymerase gamma 2, accessory subunit): mitochondrial DNA depletion syndrome 16 (hepatic type) (OMIM:618528, 1/1)
- GFM1 (G elongation factor mitochondrial 1): hepatoencephalopathy due to combined oxidative phosphorylation defect type 1 (OMIM:609060, 2/2)
- HADH (hydroxyacyl-CoA dehydrogenase): 3-hydroxyacyl-CoA dehydrogenase deficiency (OMIM:231530)

Further genes annotated to more specific terms (4):
- IL18BP (interleukin 18 binding protein)
- KRT18 (keratin 18)
- SH2D1A (SH2 domain containing 1A)
- XIAP (X-linked inhibitor of apoptosis)

Phenotype: Fulminant hepatic failure
Hepatic failure refers to the inability of the liver to perform its normal synthetic and metabolic functions, which can result in coagulopathy and alteration in the mental status of a previously healthy individual. Hepatic failure is defined as fulminant if there is onset of encephalopathy within 4 weeks of the onset of symptoms in a patient with a previously healthy liver.
Identifier: HP:0004448
Parent terms: is a Acute hepatic failure
Child terms with annotated genes: Fulminant hepatitis (4)
